Organism: Homo sapiens
Source: Probes & Drugs

Targets (10):
- TPR (translocated promoter region, nuclear basket protein): biochemical pActivity 4.7
- RORC (RAR related orphan receptor C): biochemical pActivity 4.95
- REP: biochemical pActivity 7.0
- ACE2 (angiotensin converting enzyme 2): biochemical pActivity 6.46
- KDM4E (lysine demethylase 4E): biochemical pActivity 4.4
- KMT2A (lysine methyltransferase 2A): biochemical pActivity 5.55
- KCNN3 (potassium calcium-activated channel subfamily N member 3): cellular pActivity 5.96
- MEN1 (menin 1): biochemical pActivity 5.55
- KCNN2 (potassium calcium-activated channel subfamily N member 2): cellular pActivity 5.88
- MAPT (microtubule associated protein tau): biochemical pActivity 7.05

Compound: CEPHARANTHINE
